Relations of Homo sapiens PSG8 in curated interaction databases, through Pathway Commons

PSG8 interacts with ACOT9 (IntAct/BioGRID) [PMID 28514442, 33961781]; ADGRV1 (IntAct/BioGRID) [PMID 28514442, 33961781]; ANKRD46 (IntAct/BioGRID) [PMID 28514442, 33961781]; CAPN2 (IntAct/BioGRID) [PMID 28514442]; CELSR2 (IntAct/BioGRID) [PMID 28514442, 33961781]; CELSR3 (IntAct/BioGRID) [PMID 28514442, 33961781]; CPE (IntAct/BioGRID) [PMID 28514442, 33961781]; EOGT (IntAct/BioGRID) [PMID 28514442, 33961781]; FAT1 (IntAct/BioGRID) [PMID 28514442, 33961781]; FAT4 (IntAct/BioGRID) [PMID 28514442, 33961781]; FRAS1 (IntAct/BioGRID) [PMID 28514442, 33961781]; FREM2 (IntAct/BioGRID) [PMID 28514442, 33961781]; GALNS (IntAct/BioGRID) [PMID 28514442]; GALNT18 (BioGRID) [PMID 33961781]; GFM2 (IntAct/BioGRID) [PMID 28514442, 33961781]; HLA-DPB1 (IntAct/BioGRID) [PMID 28514442]; ITGA7 (IntAct/BioGRID) [PMID 28514442, 33961781]; LAMB1 (IntAct/BioGRID) [PMID 28514442, 33961781]; LOXL2 (IntAct/BioGRID) [PMID 28514442, 33961781]; MANEAL (BioGRID) [PMID 33961781]; MCM8 (IntAct/BioGRID) [PMID 28514442, 33961781]; MCM9 (IntAct/BioGRID) [PMID 28514442, 33961781]; MEGF8 (IntAct/BioGRID) [PMID 28514442, 33961781]; MGRN1 (IntAct/BioGRID) [PMID 28514442, 33961781]; MKS1 (IntAct/BioGRID) [PMID 28514442].
PSG8 interacts with PDPR (IntAct/BioGRID) [PMID 28514442]; PEX7 (IntAct/BioGRID) [PMID 28514442, 33961781]; PSG1 (IntAct/BioGRID) [PMID 28514442, 33961781]; PSG4 (IntAct/BioGRID) [PMID 28514442, 33961781]; RBM45 (IntAct/BioGRID) [PMID 28514442, 33961781]; RHOBTB1 (IntAct/BioGRID) [PMID 28514442, 33961781]; SDF2L1 (IntAct/BioGRID) [PMID 28514442]; SEL1L (IntAct/BioGRID) [PMID 28514442, 33961781]; TBC1D15 (BioGRID) [PMID 33961781]; TCTN1 (IntAct/BioGRID) [PMID 28514442]; TENM3 (IntAct/BioGRID) [PMID 28514442, 33961781]; TUBB1 (IntAct/BioGRID) [PMID 28514442, 33961781]; VWDE (IntAct/BioGRID) [PMID 28514442, 33961781]; ZMYM2 (IntAct/BioGRID) [PMID 28514442]; ZNG1C (IntAct/BioGRID) [PMID 28514442, 33961781].